# interferon receptor activity

Organism: Homo sapiens
Source: miEAA, miRPathDB GO Molecular function mature

microRNAs (1):
- hsa-miR-381-5p
